PMC1838573__F1
Homo sapiens, Harmonizome dataset PFOCR Pathway Figure Associations 2024

Mitochondrial pathway through Bcl-2 family members (Pathway Figure Optical Character Recognition, )

Study: PMC1838573
Link: https://pfocr.wikipathways.org/figures/PMC1838573__F1.html
Set type: pathway
Association: protein-pathway associations extracted from figures in published literature
Measurement: association by literature curation

Genes (9):
IL16, TRADD, TRAF2, BAD, BAX, TRAF1, BID, FADD, TNF
